# lissencephaly 1

Organism: Caenorhabditis elegans
Source: Alliance of Genome Resources disease annotations
Evidence codes: IEA electronic annotation

A lissencephaly characterized by an abnormally thick cortex, reduced or abnormal lamination, and diffuse neuronal heterotopia that has material basis in heterozygous mutation in the PAFAH1B1 gene on chromosome 17p13.3.

Associated genes (1):
- lis-1 (Lissencephaly-1 homolog): implicated via orthology, IEA based on PAFAH1B1 (Hsa)

Identifier: DOID:0112237
Synonyms: ILS; LIS1; LISSENCEPHALY, CLASSIC; LISSENCEPHALY DUE TO LIS1 MUTATION; LISSENCEPHALY SEQUENCE, ISOLATED; PAFAH1B1-related lissencephaly
Parent terms: is a lissencephaly; is a autosomal dominant disease
